# box H/ACA snoRNA binding

Organism: Saccharomyces cerevisiae S288C
Source: Gene Ontology annotations
Aspect: molecular function
Evidence codes: IBA biological aspect of ancestor; IDA direct assay; IEA electronic annotation; IPI physical interaction

Binding to a box H/ACA small nucleolar RNA.

Genes annotated directly (3):
- GAR1 (H/ACA snoRNP pseudouridylase subunit GAR1): enables, IPI with SNR30 (has input SNR30) PMID:9556561; IPI with SNR10 (has input SNR10) PMID:9556561; IBA
- NHP2 (snoRNA-binding protein NHP2): enables, IDA (part of box H/ACA snoRNP assembly) PMID:11433018; IPI with RNAcentral:URS0000604143_559292 PMID:11433018; IBA; IEA
- RRP5 (Rrp5p): enables, IDA (has input SNR30) PMID:24239293; IDA (has input SNR10) PMID:24239293

Identifier: GO:0034513
Parent terms: is a snoRNA binding
